muscle organ development
Homo sapiens, miEAA, miRPathDB GO Biological process mature

microRNAs (57):
hsa-miR-1-3p, hsa-miR-101-3p, hsa-miR-125a-5p, hsa-miR-128-3p, hsa-miR-130a-3p, hsa-miR-130b-3p, hsa-miR-133b, hsa-miR-140-5p, hsa-miR-141-3p, hsa-miR-144-3p, hsa-miR-145-5p, hsa-miR-146a-5p, hsa-miR-155-5p, hsa-miR-181a-5p, hsa-miR-18a-5p, hsa-miR-196b-5p, hsa-miR-199a-3p, hsa-miR-199a-5p, hsa-miR-19a-3p, hsa-miR-19b-3p, hsa-miR-200a-3p, hsa-miR-200b-3p, hsa-miR-200c-3p, hsa-miR-203a-3p, hsa-miR-204-5p,
hsa-miR-205-5p, hsa-miR-206, hsa-miR-21-5p, hsa-miR-212-3p, hsa-miR-22-3p, hsa-miR-26a-5p, hsa-miR-27a-3p, hsa-miR-27b-3p, hsa-miR-29a-3p, hsa-miR-29b-3p, hsa-miR-29c-3p, hsa-miR-3177-3p, hsa-miR-3201, hsa-miR-339-3p, hsa-miR-33b-5p, hsa-miR-34a-3p, hsa-miR-34b-5p, hsa-miR-422a, hsa-miR-429, hsa-miR-449a, hsa-miR-4791, hsa-miR-494-3p, hsa-miR-497-5p, hsa-miR-543, hsa-miR-5701,
hsa-miR-574-3p, hsa-miR-582-5p, hsa-miR-590-5p, hsa-miR-6761-3p, hsa-miR-6825-3p, hsa-miR-9-3p, hsa-miR-9-5p
